Organism: Canis lupus familiaris
Source: Gene Ontology annotations
Aspect: cellular component
Evidence codes: IBA biological aspect of ancestor; IEA electronic annotation

Genes annotated directly (4):
- TBCCD1 (TBCC domain containing 1): is active in, IBA | located in, IEA
- LOC119868017 (putative methyltransferase C9orf114): is active in, IBA | located in, IEA
- SPOUT1 (SPOUT domain containing methyltransferase 1): is active in, IBA | located in, IEA
- ABRAXAS2 (abraxas 2, BRISC complex subunit): colocalizes with, IEA

Genes annotated directly: located in, IEA (6):
- NUBP2 (NUBP iron-sulfur cluster assembly factor 2, cytosolic)
- UBXN2B (UBX domain protein 2B)
- CEP250 (centrosomal protein 250)
- DLGAP5 (DLG associated protein 5)
- NUMA1 (nuclear mitotic apparatus protein 1)
- MISP (mitotic spindle positioning)

GO term: spindle pole centrosome
A centrosome from which one pole of a mitotic or meiotic spindle is organized.
Identifier: GO:0031616
Parent terms: is a centrosome; part of spindle pole
